Phenotype: Motor axonal neuropathy
Species: Homo sapiens
Database: Human Phenotype Ontology gene annotations
Description: Progressive impairment of function of motor axons with muscle weakness, atrophy, and cramps. The deficits are length-dependent, meaning that muscles innervated by the longest nerves are affected first, so that for instance the arms are affected at a later age than the onset of deficits involving the lower leg.
Identifier: HP:0007002
Parent terms: is a Peripheral axonal neuropathy

Genes with this phenotype in their diseases (44):
- AAAS (aladin WD repeat nucleoporin): Triple A syndrome (ORPHA:869, occasional); triple-A syndrome (OMIM:231550)
- AGTPBP1 (ATP/GTP binding carboxypeptidase 1): neurodegeneration, childhood-onset, with cerebellar atrophy (OMIM:618276, 5/6)
- AIFM1 (apoptosis inducing factor mitochondria associated 1): Charcot-Marie-Tooth disease X-linked recessive 4 (OMIM:310490)
- ARHGAP19 (Rho GTPase activating protein 19): Charcot-Marie-Tooth disease type 2KK (OMIM:621466, 11/11)
- ATL1 (atlastin GTPase 1): Hereditary sensory and autonomic neuropathy type 1 (ORPHA:36386, occasional)
- ATL3 (atlastin GTPase 3): Hereditary sensory and autonomic neuropathy type 1 (ORPHA:36386, occasional)
- C19orf12 (chromosome 19 open reading frame 12): neurodegeneration with brain iron accumulation 4 (OMIM:614298, 8/18)
- COASY (Coenzyme A synthase): neurodegeneration with brain iron accumulation 6 (OMIM:615643, 2/2)
- DARS2 (aspartyl-tRNA synthetase 2, mitochondrial): Charcot-Marie-tooth disease axonal type 2LL (OMIM:621485, 2/2)
- EXOSC9 (exosome component 9): pontocerebellar hypoplasia, type 1D (OMIM:618065, 1/3)
- GAN (gigaxonin): giant axonal neuropathy 1 (OMIM:256850)
- GMPPA (GDP-mannose pyrophosphorylase A): Triple A syndrome (ORPHA:869, occasional)
- HARS1 (histidyl-tRNA synthetase 1): Autosomal dominant Charcot-Marie-Tooth disease type 2W (ORPHA:488333, frequent)
- HINT1 (histidine triad nucleotide binding protein 1): Autosomal recessive axonal neuropathy with neuromyotonia (ORPHA:324442, frequent)
- HMBS (hydroxymethylbilane synthase): Acute intermittent porphyria (ORPHA:79276, occasional)
- HNRNPA1 (heterogeneous nuclear ribonucleoprotein A1): Inclusion body myopathy with Paget disease of bone and frontotemporal dementia (ORPHA:52430, occasional)
- HNRNPA2B1 (heterogeneous nuclear ribonucleoprotein A2/B1): Inclusion body myopathy with Paget disease of bone and frontotemporal dementia (ORPHA:52430, occasional)
- KCNK9 (potassium two pore domain channel subfamily K member 9): Birk-Barel syndrome (ORPHA:166108, occasional)
- KLC2 (kinesin light chain 2): spastic paraplegia, optic atropy, and neuropathy (OMIM:609541)
- KPNA3 (karyopherin subunit alpha 3): spastic paraplegia 88, autosomal dominant (OMIM:620106, 1/2)
- LMNA (lamin A/C): Charcot-Marie-Tooth disease type 2B1 (ORPHA:98856, very frequent)
- MORC2 (MORC family CW-type zinc finger 2): Autosomal dominant Charcot-Marie-Tooth disease type 2Z (ORPHA:466768, frequent)
- OPA1 (OPA1 mitochondrial dynamin like GTPase): Autosomal dominant optic atrophy plus syndrome (ORPHA:1215, occasional)
- PEX10 (peroxisomal biogenesis factor 10): peroxisome biogenesis disorder 6B (OMIM:614871, 2/2); Autosomal recessive ataxia due to PEX10 deficiency (ORPHA:247815, very frequent)
- PLEKHG4 (pleckstrin homology and RhoGEF domain containing G4): Spinocerebellar ataxia type 4 (ORPHA:98765, occasional)
- PNPLA6 (patatin like domain 6, lysophospholipase): Autosomal recessive spastic paraplegia type 39 (ORPHA:139480, frequent)
- RCC1 (regulator of chromosome condensation 1): infection-induced acute-onset axonal neuropathy (OMIM:621333, 5/5)
- RNU4-2 (RNA, U4 small nuclear 2): neurodevelopmental disorder with hypotonia, brain anomalies, distinctive facies, and absent language (OMIM:620851, 3/49)
- RTN2 (reticulon 2): neuronopathy, distal hereditary motor, autosomal recessive 11, with spasticity (OMIM:620854, 11/13)
- SCO2 (synthesis of cytochrome C oxidase 2): cardioencephalomyopathy, fatal infantile, due to cytochrome c oxidase deficiency 1 (OMIM:604377, 2/2)
- SLC12A6 (solute carrier family 12 member 6): Charcot-Marie-Tooth disease, axonal, IIa 2II (OMIM:620068, 1/1)
- SPG7 (SPG7 matrix AAA peptidase subunit, paraplegin): Primary lateral sclerosis (ORPHA:35689, occasional)
- SPTAN1 (spectrin alpha, non-erythrocytic 1): neuronopathy, distal hereditary motor, autosomal dominant 11 (OMIM:620528, 9/9)
- SPTBN4 (spectrin beta, non-erythrocytic 4): neurodevelopmental disorder with hypotonia, neuropathy, and deafness (OMIM:617519, 1/1)
- SPTLC1 (serine palmitoyltransferase long chain base subunit 1): Hereditary sensory and autonomic neuropathy type 1 (ORPHA:36386, occasional)
- SPTLC2 (serine palmitoyltransferase long chain base subunit 2): Hereditary sensory and autonomic neuropathy type 1 (ORPHA:36386, occasional)
- TBCD (tubulin folding cofactor D): Early-onset progressive diffuse brain atrophy-microcephaly-muscle weakness-optic atrophy syndrome (ORPHA:496641, very rare)
- TRAPPC11 (trafficking protein particle complex subunit 11): Triple A syndrome (ORPHA:869, occasional)
- VCP (valosin containing protein): Inclusion body myopathy with Paget disease of bone and frontotemporal dementia (ORPHA:52430, occasional)
- VRK1 (VRK serine/threonine kinase 1): neuronopathy, distal hereditary motor, autosomal recessive 10 (OMIM:620542, 6/6)
- VWA1 (von Willebrand factor A domain containing 1): neuronopathy, distal hereditary motor, autosomal recessive 7 (OMIM:619216, 15/15)
- WARS1 (tryptophanyl-tRNA synthetase 1): neuronopathy, distal hereditary motor, type 9 (OMIM:617721, 7/7)
- WDR48 (WD repeat domain 48): Autosomal recessive spastic paraplegia type 60 (ORPHA:401800, frequent)
- XK (X-linked Kx blood group antigen, Kell and VPS13A binding protein): XK-related neurodegenerative disease (OMIM:300842)
